Gene list: MP:0003950 abnormal plasma membrane morphology
Species: Mus musculus
Database: Enrichr library MGI Mammalian Phenotype 2017
Set type: genes associated with a phenotype

Genes (9):
Piga, Tjp2, Cavin2, Cdk5rap2, Dmd, Ugcg, Pik3c2a, Mpp4, Glrx
